CEP-2563 DIHYDROCHLORIDE
Homo sapiens, Harmonizome dataset DGIdb Drug Targets 2026

Link: https://dgidb.org/results?searchType=drug&searchTerms=CEP-2563 DIHYDROCHLORIDE
Set type: drug
Association: protein-drug associations by data aggregation and curation
Measurement: association by data aggregation

Genes (17):
NTRK1, PRKCI, PRKCH, PRKCZ, PRKD1, PRKCB, PRKCQ, PRKCE, PRKCG, PRKCA, PRKD3, PRKCD, NTRK3, NTRK2, RET, PDGFRB, FLT3
